PC(20:4(5Z,8Z,11Z,14Z)/24:1(15Z))
Homo sapiens, Harmonizome dataset HMDB Metabolites of Enzymes

Link: http://www.hmdb.ca/metabolites/HMDB08454
Set type: metabolite
Association: protein-metabolite associations by manual literature curation
Measurement: association by literature curation

Genes (77):
- ABCB4 (ATP binding cassette subfamily B member 4)
- APOA5 (apolipoprotein A5)
- ARFGAP1 (ARF GTPase activating protein 1)
- ATP10A (ATPase phospholipid transporting 10A (putative))
- ATP10B (ATPase phospholipid transporting 10B (putative))
- ATP10D (ATPase phospholipid transporting 10D (putative))
- ATP11A (ATPase phospholipid transporting 11A)
- ATP11B (ATPase phospholipid transporting 11B (putative))
- ATP11C (ATPase phospholipid transporting 11C (ATP11C blood group))
- ATP8A1 (ATPase phospholipid transporting 8A1)
- ATP8A2 (ATPase phospholipid transporting 8A2)
- ATP8B1 (ATPase phospholipid transporting 8B1)
- ATP8B2 (ATPase phospholipid transporting 8B2)
- ATP8B3 (ATPase phospholipid transporting 8B3)
- ATP8B4 (ATPase phospholipid transporting 8B4 (putative))
- ATP9A (ATPase phospholipid transporting 9A)
- BDH1 (3-hydroxybutyrate dehydrogenase 1)
- CEPT1 (choline/ethanolamine phosphotransferase 1)
- CHKA (choline kinase alpha)
- CHPT1 (choline phosphotransferase 1)
- CLC (Charcot-Leyden crystal galectin)
- LCAT (lecithin-cholesterol acyltransferase)
- LPCAT1 (lysophosphatidylcholine acyltransferase 1)
- LPCAT2 (lysophosphatidylcholine acyltransferase 2)
- LPCAT3 (lysophosphatidylcholine acyltransferase 3)
- LRAT (lecithin retinol acyltransferase)
- LYPLA1 (lysophospholipase 1)
- LYPLA2 (lysophospholipase 2)
- MOGAT2 (monoacylglycerol O-acyltransferase 2)
- PCTP (phosphatidylcholine transfer protein)
- PCYT1A (phosphate cytidylyltransferase 1A, choline)
- PCYT1B (phosphate cytidylyltransferase 1B, choline)
- PEBP1 (phosphatidylethanolamine binding protein 1)
- PEBP4 (phosphatidylethanolamine binding protein 4)
- PEMT (phosphatidylethanolamine N-methyltransferase)
- PITPNA (phosphatidylinositol transfer protein alpha)
- PITPNB (phosphatidylinositol transfer protein beta)
- PITPNM1 (phosphatidylinositol transfer protein membrane associated 1)
- PITPNM2 (phosphatidylinositol transfer protein membrane associated 2)
- PITPNM3 (PITPNM family member 3)
- PLA2G10 (phospholipase A2 group X)
- PLA2G12A (phospholipase A2 group XIIA)
- PLA2G12B (phospholipase A2 group XIIB)
- PLA2G15 (phospholipase A2 group XV)
- PLA2G1B (phospholipase A2 group IB)
- PLA2G2A (phospholipase A2 group IIA)
- PLA2G2C (phospholipase A2 group IIC)
- PLA2G2D (phospholipase A2 group IID)
- PLA2G2E (phospholipase A2 group IIE)
- PLA2G2F (phospholipase A2 group IIF)
- PLA2G3 (phospholipase A2 group III)
- PLA2G4A (phospholipase A2 group IVA)
- PLA2G4B (phospholipase A2 group IVB)
- PLA2G4C (phospholipase A2 group IVC)
- PLA2G4D (phospholipase A2 group IVD)
- PLA2G4E (phospholipase A2 group IVE)
- PLA2G4F (phospholipase A2 group IVF)
- PLA2G5 (phospholipase A2 group V)
- PLA2G6 (phospholipase A2 group VI)
- PLB1 (phospholipase B1)
- PLCD3 (phospholipase C delta 3)
- PLD1 (phospholipase D1)
- PLD2 (phospholipase D2)
- PLD3 (phospholipase D family member 3)
- PLD4 (phospholipase D family member 4)
- PLD6 (phospholipase D family member 6)
- PLSCR1 (phospholipid scramblase 1)
- PLSCR2 (phospholipid scramblase 2)
- PLSCR3 (phospholipid scramblase 3)
- PLSCR4 (phospholipid scramblase 4)
- PLSCR5 (phospholipid scramblase family member 5)
- PLTP (phospholipid transfer protein)
- PNPLA6 (patatin like domain 6, lysophospholipase)
- PTDSS1 (phosphatidylserine synthase 1)
- SCGB1A1 (secretoglobin family 1A member 1)
- SGMS1 (sphingomyelin synthase 1)
- SGMS2 (sphingomyelin synthase 2)
